Organism: Homo sapiens
Source: Enrichr library GTEx Aging Signatures 2021
Set type: genes differentially expressed between older and younger samples
Resource: https://gtexportal.org/

Up-regulated or higher (250):
ABCB5, ACSBG2, ACSM6, ADAMTS16-DT, ADH4, ADORA1, AGBL1, AHSP, AICDA, ALAS2, ALX1, ANGPTL5, ANKRD23, ARHGAP42-AS1, ARHGEF7-AS2, ASAP1-IT2, ASIC2, ASPA, ATP6V1B1, BMS1P10, C3orf86P, C4orf17, C8orf34, CA1, CASP12,
CCL11, CCT4P2, CDH10, CDHR4, CFHR3, CHL1-AS2, CLEC18A, CMTM5, CNGA3, CNTN2, CP, CRHR1, CSF3, CSMD2, CT75, DEFB124, DLL4, DOCK4-AS1, DRICH1, DUXAP8, EEF1DP4, ERAS, EXOC3L4, EYA4, EZHIP,
FAM138B, FAM187B, FAM225A, FAM225B, FAM27E3, FEZF1-AS1, FGF14, FGF9, FGFBP2, FOXD3-AS1, FOXN4, FOXO6-AS1, FXYD2, GABRA2, GAGE10, GASK1B-AS1, GDAP1L1, GDF15, GDF6, GFAP, GFRA3, GLIS1, GLRA3, GPR142, GRIA1,
GRIK2, GXYLT1P4, HADHAP1, HBA1, HBA2, HBB, HBD, HBG2, HBM, HMGA2-AS1, HSD11B1, HTR2A, HTRA4, HYMAI, IGF1, IGF2-AS, IL6, IL6-AS1, IL6ST-DT, ITGA11, KCNK2, KIF19, KRT8P36, KRT8P50, KRTAP5-1,
LINC00311, LINC00466, LINC00506, LINC00517, LINC00648, LINC01121, LINC01198, LINC01239, LINC01638, LINC01704, LINC01711, LINC01844, LINC01894, LINC01915, LINC02080, LINC02104, LINC02139, LINC02145, LINC02148, LINC02388, LINC02473, LINC02593, LINC02872, LIPC, LMX1A,
LOC100128325, LOC100419679, LOC100506178, LOC100506444, LOC100506688, LOC101927392, LOC101927533, LOC101928371, LOC101929532, LOC102724560, LOC105375166, LOC339260, LRP1-AS, LRRIQ1, LRRTM1, LTO1P1, LUM, LVRN, MAGEC3, MAP3K2-DT, MAPK8IP1P1, MBL1P, MFAP5, MIR181A2HG, MMP17,
MTHFD2P1, MUC12, MUC12-AS1, MYMX, MYOT, NAMA, NDUFA3P4, NETO1, NFIA-AS2, NOX4, NR4A1, NR4A1AS, NTM, NTRK1, NTS, NUTF2P6, OMG, OR52N4, OR7E99P, P2RX2, PCOLCE2, PI16, PLAC9, PMP2, POLR2F,
POU3F4, POU5F2, PPIAP39, PRG4, PRTN3, PTCHD4, PURPL, PZP2P, RASGEF1C, RHAG, RN7SL180P, RN7SL233P, RN7SL40P, RN7SL749P, RNA5SP122, RNU1-67P, ROR1-AS1, RORB, RPL10AP7, RPL13AP12, RPL21P99, RPL7AP22, RPS15AP30, RPS16P4, RPS17P1,
RPS18P14, RPS26P45, RPS2P47, RPSAP16, RPSAP36, RSPO4, SAMD11, SCAT2, SEC14L6, SFRP2, SHOX2, SLC25A2, SLC2A3, SLC35G5, SLC4A1, SLC5A7, SLITRK2, SLN, SOX1-OT, SPACDR, SPMIP5, SPRY1, SPSB4, ST6GALNAC4P1, STC1,
STEAP2-AS1, SUMO4, SUPT20HL1, SUPT20HL2, TARID, TBC1D3L, TCIM, TDRD10, TERLR1, TMEM123-DT, TMEM200C, TMEM252-DT, TMEM31, TNXB, TPPP3, TTC3-AS1, UBL4B, USP6, VAX2, VCAN, VEGFD, VN1R85P, VSTM2B, XKR4, XPNPEP2

Down-regulated or lower (250):
KLK9, TMC5, MMP7, SPRR1A, IL1A, GGT6, LINC01269, LGALS9B, SCEL, MIRLET7A1HG, SERPINB2, PNLIPRP1, UCA1, SLC26A3, SPRR2D, SPRR3, KRT6B, KLRB1, KRT4, AGR2, LOC100128770, SGPP2, KRT6A, TJP3, CLDN4,
ELF5, S100P, CBS, SERPINB11, SIT1, ELF3, IVL, TMPRSS11A, MSLN, DSG3, PRSS1, KLK7, LINC01291, XDH, E2F8, ANKRD22, IL26, PSCA, PNLIP, IL19, FCRL5, RNF222, GABRP, UPK1B, PRSS22,
PLAC8, SPINK5, LINC02487, LIPF, KLK8, B3GNT6, CYP51A1, EHF, LINC01497, RNF225, CBLC, PI3, ASPM, MUC22, PGLYRP3, ADIPOQ, KCNS1, IL36B, ZG16B, CRNN, JCHAIN, UBASH3A, KLK13, CD2, GPR78,
SLURP1, TNFSF18, CLDN17, ULBP3, WFDC12, ZG16, GJB2, LYPD2, DLGAP5, LOC101927354, FUT6, SIRPG, GRHL3, GP2, MUC15, SPINK1, IL22, DEFB4A, C1orf116, RASAL1, KRT6C, SLC9A4, ATP12A, APOBEC3B, NCCRP1,
CRISP3, KLK10, IL36A, LINC00707, IL36RN, RAB25, CELA3A, PLA2G1B, TMPRSS2, CEACAM5, CPA2, TMPRSS11F, TGM1, LCN2, KRT24, DYNAP, SPINK7, FDCSP, CLCA4, VGLL1, SACK1A, OVOL1, S100A14, GJB6, IL36G,
RNASE7, MIR17HG, GBP6, PRM1, SLC6A14, CAP1P2, BHLHA15, RPL34P4, ERN2, TGM3, GNG4, TMPRSS11BNL, NLRP2, GPR25, PLA2G4E-AS1, HEPHL1, ADAMDEC1, CRYBG2, UGT1A7, CLCA3P, CPB1, IL1RN, SYTL5, CAPN14, CEACAM7,
KLK12, SPRR2F, RAET1L, ESRP1, PRSS8, CLSPN, ADGRF1, KRT78, PIGR, SERPINB5, PNOC, PRSS2, A2ML1, RRM2, CIMAP2, CD40LG, CYP2C18, REG3A, CNTNAP3C, MUC21, RASSF10, LIPH, RNF223, TTC22, CRCT1,
MUC7, SPRR2B, CTRB1, RBPJL, RHCG, ATP6V0A4, RTKN2, S100A9, ATP10B, SPRR2A, KLK5, REG1A, CXCL17, FETUB, FLT3, CLPS, LCE3E, CD1E, KLK6, PADI3, MUC5B, TMPRSS11D, LOC102724594, BPIFB1, TMPRSS11E,
SERPINB4, TMEM40, SERPINB3, ATP4A, CD3D, CTRB2, CD3G, KLK11, GAS8-AS1, RHOT1P1, BPIFB2, ARHGAP40, CPA1, TCN1, TMPRSS11B, BICDL2, S100A7, NAPSB, GPR87, SYCN, PGC, CEACAM6, MAB21L4, OTOP3, KRT13,
SPRR1B, THEMIS, PADI1, IGF2BP3, SERPINB13, MMP3, FAM3D, CD5, CNFN, LINC01559, OLAH, COXFA4L3, ICOS, SPRR2E, GCNT3, LYZ, DUOXA2, REG1B, SOWAHB, NECTIN4, CELA3B, EPGN, TACSTD2, WFDC21P, MAB21L3

Set: GTEx Esophagus 20-29 vs 70-79
